# ZNF788P (zinc finger family member 788, pseudogene)

Organism: Homo sapiens
Source: TransmiR v3, ChIP-seq

Level 1: binding at a predicted promoter (141):
hsa-mir-10395, hsa-mir-10397, hsa-mir-106b, hsa-mir-11401, hsa-mir-1180, hsa-mir-1183, hsa-mir-1184-1, hsa-mir-12119, hsa-mir-12122, hsa-mir-12130, hsa-mir-12136, hsa-mir-1227, hsa-mir-1234, hsa-mir-1271, hsa-mir-1289-1, hsa-mir-129-2, hsa-mir-1294, hsa-mir-1301, hsa-mir-1302-10, hsa-mir-1302-3, hsa-mir-1302-9, hsa-mir-146b, hsa-mir-153-1, hsa-mir-153-2, hsa-mir-1538,
hsa-mir-192, hsa-mir-193b, hsa-mir-194-2, hsa-mir-196a-1, hsa-mir-197, hsa-mir-21, hsa-mir-219a-1, hsa-mir-23b, hsa-mir-24-1, hsa-mir-2467, hsa-mir-25, hsa-mir-26a-2, hsa-mir-27b, hsa-mir-3122, hsa-mir-3127, hsa-mir-3145, hsa-mir-3155a, hsa-mir-3180-2, hsa-mir-3180-4, hsa-mir-3184, hsa-mir-3193, hsa-mir-335, hsa-mir-34a, hsa-mir-3529, hsa-mir-365a,
hsa-mir-3660, hsa-mir-3680-2, hsa-mir-3691, hsa-mir-371b, hsa-mir-3908, hsa-mir-3913-1, hsa-mir-3913-2, hsa-mir-3915, hsa-mir-3921, hsa-mir-3928, hsa-mir-4256, hsa-mir-4437, hsa-mir-4440, hsa-mir-4441, hsa-mir-4442, hsa-mir-4477a, hsa-mir-4485, hsa-mir-4488, hsa-mir-4491, hsa-mir-4520-2, hsa-mir-4522, hsa-mir-455, hsa-mir-4633, hsa-mir-4638, hsa-mir-4660,
hsa-mir-4667, hsa-mir-4678, hsa-mir-4722, hsa-mir-4726, hsa-mir-4728, hsa-mir-4734, hsa-mir-4746, hsa-mir-4750, hsa-mir-4757, hsa-mir-4765, hsa-mir-4784, hsa-mir-4785, hsa-mir-4793, hsa-mir-486-1, hsa-mir-5004, hsa-mir-5093, hsa-mir-5194, hsa-mir-548f-3, hsa-mir-548f-5, hsa-mir-5584, hsa-mir-564, hsa-mir-5696, hsa-mir-5703, hsa-mir-5704, hsa-mir-5707,
hsa-mir-5708, hsa-mir-5787, hsa-mir-595, hsa-mir-604, hsa-mir-6080, hsa-mir-6081, hsa-mir-617, hsa-mir-618, hsa-mir-626, hsa-mir-635, hsa-mir-6505, hsa-mir-6511a-2, hsa-mir-670, hsa-mir-6736, hsa-mir-6737, hsa-mir-6744, hsa-mir-6753, hsa-mir-6755, hsa-mir-6770-2, hsa-mir-6773, hsa-mir-6775, hsa-mir-6780b, hsa-mir-6784, hsa-mir-6787, hsa-mir-6789,
hsa-mir-6796, hsa-mir-6823, hsa-mir-6851, hsa-mir-6859-2, hsa-mir-6879, hsa-mir-7-1, hsa-mir-7-3, hsa-mir-7114, hsa-mir-7161, hsa-mir-760, hsa-mir-8075, hsa-mir-885, hsa-mir-93, hsa-mir-938, hsa-mir-9898, hsa-mir-9986

Level 2: binding at a promoter supported by high-throughput data (245):
hsa-mir-1307, hsa-mir-3192, hsa-mir-6070, hsa-mir-6852, hsa-mir-6862-1, hsa-mir-423, hsa-mir-6806, hsa-mir-3684, hsa-mir-3179-4, hsa-mir-4504, hsa-mir-6861, hsa-mir-4453, hsa-mir-6506, hsa-mir-484, hsa-mir-5091, hsa-mir-6844, hsa-mir-5687, hsa-mir-4434, hsa-mir-548u, hsa-mir-4730, hsa-mir-6786, hsa-mir-4506, hsa-mir-1322, hsa-mir-4720, hsa-mir-647,
hsa-mir-6514, hsa-mir-3146, hsa-mir-7106, hsa-mir-4315-1, hsa-mir-548d-1, hsa-mir-6853, hsa-mir-6780a, hsa-mir-550a-1, hsa-mir-340, hsa-mir-6752, hsa-mir-3655, hsa-mir-1296, hsa-mir-558, hsa-mir-6850, hsa-mir-588, hsa-mir-5089, hsa-mir-5047, hsa-mir-579, hsa-mir-146a, hsa-mir-4644, hsa-mir-1236, hsa-mir-628, hsa-mir-4707, hsa-mir-4444-1, hsa-mir-6878,
hsa-mir-4263, hsa-mir-7110, hsa-mir-6848, hsa-mir-4742, hsa-mir-6717, hsa-mir-4511, hsa-let-7i, hsa-mir-1278, hsa-mir-4727, hsa-mir-4503, hsa-mir-4786, hsa-mir-940, hsa-mir-3939, hsa-mir-2909, hsa-mir-3157, hsa-mir-4647, hsa-mir-625, hsa-mir-6512, hsa-mir-6865, hsa-mir-4657, hsa-mir-6838, hsa-mir-6849, hsa-mir-4779, hsa-mir-3677, hsa-mir-5582,
hsa-mir-4651, hsa-mir-103a-2, hsa-mir-6877, hsa-mir-1291, hsa-mir-3130-2, hsa-mir-548ar, hsa-mir-6874, hsa-mir-1273c, hsa-mir-4745, hsa-mir-3912, hsa-mir-6818, hsa-mir-30e, hsa-mir-3177, hsa-mir-550a-2, hsa-mir-3654, hsa-mir-3136, hsa-mir-6856, hsa-mir-1292, hsa-mir-6511b-2, hsa-mir-6809, hsa-mir-4741, hsa-mir-6778, hsa-mir-5090, hsa-mir-4448, hsa-mir-3614,
hsa-mir-3181, hsa-mir-4804, hsa-mir-2278, hsa-mir-939, hsa-mir-4315-2, hsa-mir-4639, hsa-mir-32, hsa-mir-5000, hsa-mir-33a, hsa-mir-6803, hsa-mir-877, hsa-mir-5009, hsa-mir-1537, hsa-mir-562, hsa-mir-591, hsa-mir-491, hsa-mir-6748, hsa-mir-943, hsa-mir-609, hsa-mir-1288, hsa-mir-4774, hsa-mir-3944, hsa-mir-553, hsa-mir-586, hsa-mir-4775,
hsa-mir-30c-1, hsa-mir-8077, hsa-mir-4515, hsa-mir-6843, hsa-mir-3128, hsa-mir-4512, hsa-mir-548a-3, hsa-mir-6759, hsa-mir-3121, hsa-mir-5697, hsa-mir-4706, hsa-mir-4663, hsa-mir-6840, hsa-mir-30d, hsa-mir-3942, hsa-mir-544b, hsa-mir-630, hsa-mir-3064, hsa-mir-664a, hsa-mir-499a, hsa-mir-4655, hsa-mir-7111, hsa-mir-5585, hsa-mir-6817, hsa-mir-6832,
hsa-mir-4451, hsa-mir-3662, hsa-mir-1908, hsa-mir-644a, hsa-mir-3680-1, hsa-mir-6812, hsa-mir-6827, hsa-mir-320a, hsa-mir-3618, hsa-mir-937, hsa-mir-4467, hsa-mir-624, hsa-mir-593, hsa-mir-580, hsa-mir-6837, hsa-mir-4470, hsa-mir-5001, hsa-mir-6864, hsa-mir-4438, hsa-mir-95, hsa-mir-1181, hsa-mir-1306, hsa-mir-7851, hsa-mir-6854, hsa-mir-3651,
hsa-mir-6802, hsa-mir-1302-4, hsa-mir-5706, hsa-mir-4646, hsa-mir-6801, hsa-mir-4744, hsa-mir-3179-1, hsa-mir-2277, hsa-mir-6741, hsa-mir-5094, hsa-mir-3140, hsa-mir-1285-1, hsa-mir-3198-2, hsa-mir-4721, hsa-mir-4326, hsa-mir-6855, hsa-mir-3199-2, hsa-mir-3132, hsa-mir-6783, hsa-mir-1248, hsa-mir-6869, hsa-mir-375, hsa-mir-762, hsa-mir-5006, hsa-mir-548o-2,
hsa-mir-6766, hsa-mir-30b, hsa-mir-3115, hsa-mir-6804, hsa-mir-4723, hsa-mir-1343, hsa-mir-3646, hsa-mir-1303, hsa-mir-6781, hsa-mir-578, hsa-mir-6728, hsa-mir-3150a, hsa-mir-103a-1, hsa-mir-6816, hsa-mir-1226, hsa-mir-6859-3, hsa-mir-6516, hsa-mir-4523, hsa-mir-555, hsa-mir-1253, hsa-mir-4642, hsa-mir-636, hsa-mir-3652, hsa-mir-4771-2, hsa-mir-1825,
hsa-mir-324, hsa-mir-4782, hsa-mir-1287, hsa-mir-1304, hsa-mir-4295, hsa-mir-597, hsa-mir-3189, hsa-mir-589, hsa-mir-1914, hsa-mir-6805, hsa-mir-4519, hsa-mir-640, hsa-mir-3142, hsa-mir-6866, hsa-mir-933, hsa-mir-4498, hsa-mir-6125, hsa-mir-3917, hsa-mir-6862-2, hsa-mir-1539
